Zfp970
Mus musculus, miEAA, miRTarBase mature

microRNAs (21):
- mmu-miR-1193-3p
- mmu-miR-128-3p
- mmu-miR-150-5p
- mmu-miR-188-3p
- mmu-miR-1949
- mmu-miR-1967
- mmu-miR-25-3p
- mmu-miR-3057-3p
- mmu-miR-3082-5p
- mmu-miR-32-5p
- mmu-miR-328-3p
- mmu-miR-329-3p
- mmu-miR-362-3p
- mmu-miR-363-3p
- mmu-miR-367-3p
- mmu-miR-448-5p
- mmu-miR-5127
- mmu-miR-767
- mmu-miR-770-5p
- mmu-miR-92a-3p
- mmu-miR-92b-3p
